Organism: Mus musculus
Source: MSigDB 2026.2.Mm, Mammalian Phenotype Ontology

Members (18):
Tfap2b, Gpc3, Tbc1d32, Ednra, Rbpms, Ripply3, Cacna1c, Plxnd1, Prrx1, Pcsk5, Ptger4, Foxc1, Hpgd, Smarca4, Matr3, Ntf3, Slco2a1, Ptgs2

Set: MP_ABNORMAL_FETAL_DUCTUS_ARTERIOSUS_MORPHOLOGY
any structural anomaly of the fetal vessel that connects the left pulmonary artery with the descending aorta; the ductus arteriosus normally regresses into a fibrous cord, the ligamentum arteriousum after birth
Exact source: MP:0010564
